TAB1
Homo sapiens, miEAA, miRTarBase mature

microRNAs (50):
hsa-miR-6764-5p, hsa-miR-4736, hsa-miR-6841-5p, hsa-miR-26a-1-3p, hsa-miR-4763-3p, hsa-miR-4436b-5p, hsa-miR-4693-5p, hsa-miR-29a-5p, hsa-miR-4279, hsa-miR-1915-3p, hsa-miR-3615, hsa-miR-935, hsa-miR-1207-5p, hsa-miR-1250-3p, hsa-miR-4798-3p, hsa-miR-6836-3p, hsa-miR-6881-3p, hsa-miR-7110-3p, hsa-miR-4726-3p, hsa-miR-7150, hsa-miR-26b-5p, hsa-miR-6895-3p, hsa-miR-1281, hsa-miR-532-5p, hsa-miR-3680-5p,
hsa-miR-4711-3p, hsa-miR-6890-3p, hsa-miR-6791-3p, hsa-miR-4485-5p, hsa-miR-24-3p, hsa-miR-4633-5p, hsa-miR-892a, hsa-miR-6818-3p, hsa-miR-30d-5p, hsa-miR-6511a-3p, hsa-miR-6840-3p, hsa-miR-4284, hsa-miR-8057, hsa-miR-6873-3p, hsa-miR-6817-3p, hsa-miR-483-3p, hsa-miR-2276-3p, hsa-miR-26a-2-3p, hsa-miR-3692-3p, hsa-miR-6778-3p, hsa-miR-6509-3p, hsa-miR-6511b-3p, hsa-miR-4318, hsa-miR-6829-3p, hsa-miR-593-3p
